# mitochondrial respiratory chain complex i

Organism: Homo sapiens
Source: Harmonizome dataset COMPARTMENTS Curated Protein Localization Evidence Scores
Set type: cellular component
Association: protein-cellular component associations by integrating evidence from manual literature curation
Measurement: association by literature curation

A protein complex located in the mitochondrial inner membrane that forms part of the mitochondrial respiratory chain. It contains about 25 different polypeptide subunits, including NADH dehydrogenase (ubiquinone), flavin mononucleotide and several different iron-sulfur clusters containing non-heme iron. The iron undergoes oxidation-reduction between Fe(II) and Fe(III), and catalyzes proton translocation linked to the oxidation of NADH by ubiquinone. (Gene Ontology, GO_0005747)

Genes (39):
NDUFA11, NDUFA8, NDUFA9, NDUFS1, NDUFS2, NDUFS3, NDUFS4, NDUFS5, NDUFS6, NDUFS7, NDUFS8, NDUFA10, NDUFC1, NDUFC2, NDUFAB1, NDUFV3, NDUFV1, NDUFB11, NDUFA1, NDUFA3, NDUFA2, NDUFA12, NDUFA13, NDUFAF1, NDUFB9,
NDUFB8, NDUFB7, NDUFB6, NDUFB5, NDUFB4, NDUFB3, NDUFB2, NDUFB1, NDUFV2, NDUFA6, NDUFA7, COXFA4, NDUFA5, NDUFB10
